Organism: Homo sapiens
Source: Enrichr library Rummagene transcription factors
Set type: gene sets mined from supplementary tables of open-access papers
Resource: https://rummagene.com/

Genes (27):
ASAH1, ATP5PB, BPTF, DNAJA1, EIF5, FUBP1, GGNBP2, GLYR1, H2AZ1, HADHA, HM13, HMGB2, HSPA9, ITFG1, KIF21B, MAP3K2, MARCKS, PFDN5, RAB8A, RAN, SAP18, SCAF11, SCAP, SRSF3, SSH2,
TRIM13, U2SURP

Gene list: PMC8939813-pone.0265725.s007.xlsx-FigS2A-FIGURE 2S- DATA FROM IN-HOUSE BIOINFORMATICS ANALYSES OF SCS RNA SEQ FROM 2 PDAC PATIENTS- TOP 30 GENES TWIST1
Study: PMC8939813
